# negative regulation of interleukin-6 production

Organism: Homo sapiens
Source: Gene Ontology annotations
Aspect: biological process
Evidence codes: IBA biological aspect of ancestor; IDA direct assay; IEA electronic annotation; IGI genetic interaction; IMP mutant phenotype; ISS sequence or structural similarity; TAS traceable author statement

Any process that stops, prevents, or reduces the frequency, rate, or extent of interleukin-6 production.

Genes annotated directly (46):
- GAS6 (growth arrest specific 6): involved in, IDA PMID:19657094; IDA (occurs in monocyte; occurs in macrophage) PMID:20103767
- MIR195 (microRNA 195): involved in, ISS (occurs in brain) PMID:30497184
- MIR365A (microRNA 365a): involved in, IDA PMID:30233734
- MIR101-1 (microRNA 101-1): acts upstream of, IMP (occurs in monocyte) PMID:26022377
- C5AR2 (complement C5a receptor 2): involved in, IMP PMID:16204243
- MIR204 (microRNA 204): acts upstream of, IDA (occurs in chondrocyte; part of negative regulation of inflammatory response; part of response to interleukin-1) PMID:29441883
- TNF (tumor necrosis factor): involved in, IDA PMID:10443688
- GHSR (growth hormone secretagogue receptor): involved in, IDA PMID:15232612
- MIR19B1 (microRNA 19b-1): acts upstream of, IDA (occurs in synovial cell; occurs in layer of synovial tissue; occurs in knee joint) PMID:22105995
- MIR26A1 (microRNA 26a-1): acts upstream of, IDA (occurs in monocyte) PMID:27252421 | involved in, IDA (causally upstream of negative regulation of interleukin-6 production; occurs in monocyte) PMID:27252421; IDA PMID:30542439; ISS (occurs in brain; part of negative regulation of neuroinflammatory response) PMID:25362566
- GBA1 (glucosylceramidase beta 1): involved in, IDA PMID:19279008
- MIR146A (microRNA 146a): acts upstream of, IDA (occurs in macrophage derived foam cell) PMID:21329689; IDA (occurs in alveolar macrophage) PMID:29896267 | involved in, IDA (part of cellular response to glucose stimulus; occurs in retinal blood vessel endothelial cell; part of negative regulation of interleukin-6-mediated signaling pathway) PMID:28433754; IDA (causally upstream of negative regulation of interleukin-6 production; occurs in alveolar macrophage) PMID:29896267; IDA PMID:31086599
- IL37 (interleukin 37): acts upstream of or within, IGI with RNAcentral:URS000075C4C7_9606 (causally upstream of negative regulation of interleukin-6 production; occurs in monocyte) PMID:30362558; IGI with RNAcentral:URS000075C4C7_9606 (occurs in monocyte) PMID:30362558
- SIRPA (signal regulatory protein alpha): involved in, ISS (occurs in macrophage; part of cellular response to lipopolysaccharide)
- GHRL (ghrelin and obestatin prepropeptide): involved in, IDA PMID:15232612
- MIR98 (microRNA 98): involved in, IDA (occurs in peripheral blood mononuclear cell; part of negative regulation of cytokine production involved in inflammatory response) PMID:31886314
- MIR19A (microRNA 19a): acts upstream of, IDA (occurs in synovial cell; occurs in layer of synovial tissue; occurs in knee joint) PMID:22105995; IGI with TLR2 (occurs in synovial cell; occurs in layer of synovial tissue; occurs in knee joint) PMID:28078022
- CX3CL1 (C-X3-C motif chemokine ligand 1): involved in, TAS PMID:20018408
- CD200 (CD200 molecule): involved in, ISS (part of negative regulation of inflammatory response to antigenic stimulus; occurs in peritoneal macrophage)
- MIR149 (microRNA 149): involved in, IGI with TNF (occurs in endothelial cell of umbilical vein) PMID:24299952
- ARRB1 (arrestin beta 1): involved in, IDA PMID:16378096
- IRAK3 (interleukin 1 receptor associated kinase 3): involved in, IMP PMID:18156187; IEA; ISS PMID:12150927
- LILRB4 (leukocyte immunoglobulin like receptor B4): involved in, IMP (occurs in myeloid dendritic cell, human) PMID:19380766
- NMBR (neuromedin B receptor): involved in, IMP PMID:31601264; IEA
- MIR217 (microRNA 217): involved in, IDA PMID:28642131
- NLRP12 (NLR family pyrin domain containing 12): involved in, IDA PMID:16203735
- MIR708 (microRNA 708): acts upstream of, IMP (occurs in macrophage; part of regulation of inflammatory response) PMID:31599428
- SLAMF1 (signaling lymphocytic activation molecule family member 1): involved in, IDA PMID:16317102
- SYT11 (synaptotagmin 11): involved in, ISS (occurs in macrophage); ISS; IEA
- ORM1 (orosomucoid 1): involved in, IDA PMID:23973664
- ELF4 (E74 like ETS transcription factor 4): involved in, IMP PMID:34326534; IEA
- BPI (bactericidal permeability increasing protein): involved in, IDA PMID:8409400; IBA
- MIR132 (microRNA 132): involved in, ISS (part of negative regulation of cellular response to oxidative stress)
- C1QTNF3 (C1q and TNF related 3): involved in, IDA PMID:16213490
- MIR105-1 (microRNA 105-1): acts upstream of, IMP (occurs in gingival epithelial cell) PMID:19509287
- CD200R1 (CD200 receptor 1): involved in, ISS (part of negative regulation of inflammatory response to antigenic stimulus; occurs in peritoneal macrophage)
- MIR766 (microRNA 766): involved in, IDA (part of cellular response to tumor necrosis factor; part of cellular response to interleukin-1; part of cellular response to lipopolysaccharide) PMID:30769772
- MIR206 (microRNA 206): involved in, IDA PMID:31507089
- MIR140 (microRNA 140): acts upstream of, IDA (occurs in monocyte) PMID:30321456
- PTPN6 (protein tyrosine phosphatase non-receptor type 6): involved in, ISS (occurs in macrophage; part of cellular response to lipopolysaccharide); IEA
- PTPN22 (protein tyrosine phosphatase non-receptor type 22): involved in, IMP (occurs in monocyte) PMID:23991106
- MIR181A2 (microRNA 181a-2): involved in, IDA (part of negative regulation of inflammatory response; occurs in monocyte) PMID:23516523
- IL10 (interleukin 10): involved in, IDA PMID:10443688; TAS PMID:19262501
- MIR338 (microRNA 338): acts upstream of, IDA (occurs in monocyte) PMID:30871575 | involved in, IDA (causally upstream of negative regulation of interleukin-6 production; occurs in monocyte) PMID:30871575
- ZC3H12A (zinc finger CCCH-type containing 12A): acts upstream of, IDA PMID:18178554 | involved in, ISS; IEA
- NLRC3 (NLR family CARD domain containing 3): involved in, IDA PMID:22863753; IMP PMID:22863753; IEA

Genes annotated directly: involved in, ISS; IEA (6):
- FOXJ1 (forkhead box J1)
- NCKAP1L (NCK associated protein 1 like)
- NMB (neuromedin B)
- SELENOS (selenoprotein S)
- TLR4 (toll like receptor 4)
- TNFAIP3 (TNF alpha induced protein 3)

Genes annotated directly: involved in, IEA (8):
CD24, KLF2, NR1H4, IL27RA, ARRB2, CSK, SOCS5, HAVCR2

Complexes and other annotated entities (2):
- Hsa-Mir-147-v1_3p (mature (guide)): involved in, IGI with IL1B (occurs in astrocyte) PMID:29384235
- hsa-miR-155-5p: acts upstream of, ISS (part of cellular response to virus; occurs in cardiac muscle cell; occurs in neonate stage)

Identifier: GO:0032715
Synonyms: down regulation of interleukin-6 production; down-regulation of interleukin-6 production; downregulation of interleukin-6 production; negative regulation of IL-6 production
Parent terms: is a negative regulation of cytokine production; is a regulation of interleukin-6 production
Regulates: negatively regulates interleukin-6 production
